Organism: Danio rerio
Source: Alliance of Genome Resources disease annotations
Evidence codes: IEA electronic annotation

Associated genes (3):
- sp100.3 (SP110 nuclear body protein, tandem duplicate 3): implicated via orthology, IEA based on SP110 (Hsa)
- sp100.4 (SP110 nuclear body protein, tandem duplicate 4): implicated via orthology, IEA based on SP110 (Hsa)
- sp100.1 (SP110 nuclear body protein, tandem duplicate 1): implicated via orthology, IEA based on SP110 (Hsa)

Disease: hepatic venoocclusive disease with immunodeficiency
A syndrome characterized by severe hypogammaglobulinemia, combined T and B cell immunodeficiency, absent lymph node germinal centers, absent tissue plasma cells, hepatic vascular occlusion, and fibrosis that has material basis in homozygous or compound heterozygous mutation in the SP110 gene on chromosome 2q37.1.
Identifier: DOID:0112254
Synonyms: Familial Veno-Occlusive Disease with Immunodeficiency; hepatic veno-occlusive disease-immunodeficiency syndrome; Hepatic Veno-Occlusive Disease with Immunodeficiency; Veno-Occlusive Disease and Immunodeficiency Syndrome; VODI
Parent terms: is a autosomal recessive disease; is a hepatic veno-occlusive disease; is a primary immunodeficiency disease
